Organism: Xenopus tropicalis
Source: Gene Ontology annotations
Aspect: molecular function
Evidence codes: IBA biological aspect of ancestor; IEA electronic annotation; ISS sequence or structural similarity

Genes annotated directly (3):
- arap2 (ArfGAP with RhoGAP domain, ankyrin repeat and PH domain 2): enables, IEA; IBA
- arap3 (ArfGAP with RhoGAP domain, ankyrin repeat and PH domain 3): enables, IEA; IBA
- mapkap1 (MAPK associated protein 1): enables, ISS

Genes annotated directly: enables, IBA (7):
- adap1 (ArfGAP with dual PH domains 1)
- adap1l (ArfGAP with dual PH domains 1 like)
- adap2 (ArfGAP with dual PH domains 2)
- arap1 (ArfGAP with RhoGAP domain, ankyrin repeat and PH domain 1)
- myo10 (myosin 10)
- zfyve1 (zinc finger FYVE-type containing 1)
- zfyve1l (zinc finger FYVE domain-containing protein 1-like)

GO term: phosphatidylinositol-3,4,5-trisphosphate binding
Binding to phosphatidylinositol-3,4,5-trisphosphate, a derivative of phosphatidylinositol in which the inositol ring is phosphorylated at the 3', 4' and 5' positions.
Identifier: GO:0005547
Synonyms: PIP3 binding
Parent terms: is a anion binding; is a phosphatidylinositol phosphate binding
